Gene-disease associations from all sources, text mining included, DisGeNET
Organism: Homo sapiens

Neutropenia, Severe Congenital, Autosomal Dominant 2: GFI1
Neutropenia, Severe Congenital, Autosomal Recessive 4: G6PC3
Neutropenia, Severe Congenital, X-Linked: WAS, WRAP53, ELANE, CDC42
Neutropenic colitis: TCN2
Neutropenic infection: VIM
Neutropenic sepsis: FLT3LG
Neutrophil Immunodeficiency Syndrome: RAC2
Neutrophil count abnormal: GATA2, SLC35A2
Neutrophil count decreased: ELANE, PHKG2, SLC35A2, VPS13B
Neutrophil inclusion bodies: MYH9
Neutrophilia, Hereditary: CSF3R, CSF3
Neutrophilic Eccrine Hidradenitis: BRAF
Neutrophilic Leukemia: CSF3R
Neutrophilic folliculitis: EGFR
Neutrophilic panniculitis: BRAF, EGFR, MYSM1
Nevi flammei, familial multiple: GNAQ
Nevo syndrome (disorder): PLOD1, SEMA6A, NSD1
Nevoid Basal Cell Carcinoma Syndrome Associated Medulloblastoma: PTCH1
Nevoid Melanoma: BAP1, CTNNB1
Nevus cell nevus: TP53, RASSF10
Nevus flammeus nuchae: MORC2, KCTD7
Nevus flammeus of the forehead: RBM8A, KLHL7, KCTD7, ASXL1
Nevus of Ota: GNAQ, TP53, BAP1
Nevus of choroid: PLXNA2, GNAQ
Nevus of conjunctiva: NGF
Nevus sebaceus: PTCH1
Nevus spilus: HRAS, NRAS, KRAS
Nevus, Intradermal: ARNT, TP53, TYR, NDRG1
Nevus, Keratinocytic, Nonepidermolytic: FGFR3, HRAS, NRAS, PIK3CA
New or Worsening Symptom: PCYT1A, CERNA3
New-onset refractory status epilepticus: IL1A, IL1R1, IL1RN, IL6R
Newborn physiological jaundice: NR1I2, UGT1A1
Newcastle Disease: IRF5, TNFSF10
Newfoundland Rod-Cone Dystrophy: RLBP1
Niemann-Pick Disease, Nova Scotian Type: NPC1
Niemann-Pick Disease, Type D: NPC1, LIPA
Niemann-Pick Disease, Type E: SMPD1
Nievergelt syndrome: AFF3
Night Blindness, Congenital Stationary, Autosomal Dominant 1: RHO
Night Blindness, Congenital Stationary, Autosomal Dominant 3: GNAT1
